Phenotype: abnormal lymph organ development
Species: Mus musculus
Database: Mouse Genome Informatics, Mammalian Phenotype annotations of single-gene genotypes
Description: anomaly in the process of morphological maturation of the organs of the lymph system
Identifier: MP:0002450
Synonyms: lymph organ developmental abnormalities
Parent terms: is a abnormal immune system organ morphology; is a abnormal immune system development
Child terms with annotated genes: abnormal bone marrow development (9)

Genes whose perturbation gives this phenotype (10):
- Adm (adrenomedullin): Adm<tm1Unc>/Adm<tm1Unc> PMID:18097475
- Calcrl (calcitonin receptor-like): Calcrl<tm1Kmca>/Calcrl<tm1Kmca> PMID:18097475
- Cbfb (core binding factor beta): Cbfb<tm2Itan>/Cbfb<tm2Itan> PMID:21178013
- Egln1 (egl-9 family hypoxia-inducible factor 1): Egln1<tm1Fong>/Egln1<tm1Fong> PMID:16966370
- Lta (lymphotoxin A): Lta<tm1Dch>/Lta<tm1Dch> PMID:11733579
- Nprl3 (nitrogen permease regulator-like 3): Nprl3<tm1.1Drhi>/Nprl3<tm1.1Drhi> PMID:22538705
- Prox1 (prospero homeobox 1): Prox1<tm1Gco>/Prox1<tm1Gco> PMID:10499794
- Ramp2 (receptor (calcitonin) activity modifying protein 2): Ramp2<tm1Kmca>/Ramp2<tm1Kmca> PMID:18097475
- Rorc (RAR-related orphan receptor gamma): Rorc<tm2Litt>/Rorc<tm2Litt> PMID:14691482; Rorc<tm1Amj>/Rorc<tm1Amj> PMID:10963675
- Runx1 (runt related transcription factor 1): Runx1<tm3Itan>/Runx1<tm3Itan> PMID:21178013

Further genes annotated to more specific terms (9):
- Casp3 (caspase 3)
- Dmp1 (dentin matrix protein 1)
- Gsta4 (glutathione S-transferase, alpha 4)
- Il6st (interleukin 6 signal transducer)
- Khdrbs1 (KH domain containing, RNA binding, signal transduction associated 1)
- Mzf1 (myeloid zinc finger 1)
- Nlk (nemo like kinase)
- Pparg (peroxisome proliferator activated receptor gamma)
- Procr (protein C receptor, endothelial)
